Organism: Aspergillus nidulans FGSC A4
Source: Gene Ontology annotations
Aspect: biological process
Evidence codes: IBA biological aspect of ancestor

Genes annotated directly (1):
- ANIA_05169 (uncharacterized protein): involved in, IBA

GO term: vesicle fusion to plasma membrane
Fusion of the membrane of a vesicle with the plasma membrane, thereby releasing its contents into the extracellular space.
Identifier: GO:0099500
Parent terms: is a vesicle fusion; is a exocytic process
